# Sertoli Cell Tumor

Organism: Homo sapiens
Source: Harmonizome dataset DisGeNET Gene-Disease Associations
Set type: disease
Association: gene-disease associations curated from genetic association studies
Measurement: genetic association by data aggregation from genome-wide association and other genetic association studies

Genes (9):
- AR (androgen receptor)
- CTNNB1 (catenin beta 1)
- DICER1 (dicer 1, ribonuclease III)
- INHA (inhibin subunit alpha)
- SOX9 (SRY-box transcription factor 9)
- SRY (sex determining region Y)
- STK11 (serine/threonine kinase 11)
- TNFRSF8 (TNF receptor superfamily member 8)
- WT1 (WT1 transcription factor)

Link: https://www.disgenet.org/browser/0/1/0/C0036769
